# cholinergic

Organism: Homo sapiens
Source: Harmonizome dataset GeneRIF Biological Term Annotations
Set type: biological term
Association: gene-biological term associations from literature-supported statements describing functions of genes
Measurement: association by literature curation

Genes (58):
GDF2, SLC4A4, CHRNB2, CAMK1, SCT, SLC18A3, CALCA, SIRT2, IL1B, SLC5A7, ST8SIA5, GHRL, CHRNA4, IL6, ANO1, PYY, SLC5A4, TAC1, APOE, CHRM2, NOS3, DEFB4A, STAT3, RAPSN, REST,
CHRNA3, BCHE, CORO1B, PRKCA, CHAT, HMGB1, MAPT, ADAM10, MAPK1, IL2, BACE1, SLURP1, CHRNA5, GAL, ACHE, CHRNA7, PRKCE, PON1, TOR1A, PEBP1, APP, MAPK3, CHRM1, JAK2, ZFP36,
PRIMA1, SNCA, CHRM3, IAPP, LRRK2, RPH3A, MUC5AC, CHRNB4
